Organism: Caenorhabditis elegans
Source: WormEnrichr library GO Molecular Function AutoRIF Predicted zscore
Set type: genes predicted for the term from their co-expression with genes already linked to it

Genes (200):
tpa-1, C27F2.4, ell-1, pptr-1, hlh-30, unc-96, T18D3.6, sec-24.2, nhj-1, vha-19, plpp-1.1, M163.1, F26F12.3, ulp-4, C28H8.2, Y54G2A.11, nhr-14, kin-20, epc-1, dct-1, jph-1, lin-1, F41E6.5, F33G12.6, acs-17,
egl-15, ncl-1, unc-97, atf-6, rsd-3, puf-9, mef-2, egl-44, unk-1, ZC443.3, nhr-40, dnj-20, gmeb-1, mvk-1, nhr-21, F11D5.1, C05E11.3, F43B10.1, cap-1, daf-19, C17H11.6, tps-1, ist-1, unc-108, F32A11.1,
F47D12.9, T14B1.1, T19C3.4, cey-1, B0507.2, csnk-1, zip-9, alg-1, F54E4.3, rgl-1, nhr-35, sup-12, F57G12.1, hda-4, nhr-46, atp-3, F57A8.1, DH11.2, daf-4, W06H8.6, apl-1, nnt-1, inx-13, mak-1, dsh-1,
pes-4, lst-2, nhr-19, shn-1, lig-4, ucr-2.1, F58D5.5, soc-2, F01G4.6, pqn-53, sma-9, Y54G11A.9, hif-1, oga-1, ftt-2, ced-10, nuaf-6, his-71, sup-37, Y44A6C.1, rsbp-1, sca-1, aakb-1, fnta-1, hadb-1,
gpd-2, mbk-2, toca-1, C11E4.6, bam-2, magu-4, lpin-1, miz-1, nhr-100, W06A7.4, pdcd-2, camt-1, T01D3.3, grk-1, unc-94, magu-2, R04E5.8, Y69H2.1, nhr-88, nhr-43, let-767, rib-2, mab-31, hrpa-2, Y54E10BL.3,
maea-1, F53A10.2, somi-1, ztf-27, unc-83, sma-6, zfp-1, nhr-1, unc-49, epn-1, ttbk-7, fkb-1, sek-1, inx-5, elt-3, lit-1, sqst-1, pmpl-1, pqn-18, scd-1, dlk-1, prk-1, idha-1, tag-120, lin-59,
Y119C1B.10, nra-3, smp-1, ogt-1, rei-2, C02B10.3, lgg-2, slc-25A10, sem-4, cash-1, arrd-25, R03H10.2, dhcr-7, obr-3, cnb-1, nex-4, F13H10.8, K02A6.3, mnk-1, Y70G10A.3, T13H5.1, nhr-4, egal-1, mmad-1, K04B12.2,
cmd-1, nhr-49, vhp-1, nhr-32, spv-1, sucl-1, eat-16, lin-26, C44E12.1, ppm-2, let-60, rcan-1, fos-1, fbxl-1, C33D9.6, exc-7, atp-4, asd-2, adh-1, iff-2, snf-1, apb-1, M02E1.1, gei-15, cox-5A

Set: ubiquinol-cytochrome-c reductase activity (GO:0008121)
